Organism: Homo sapiens
Source: DGIdb

Targets (4):
- AR (androgen receptor): DTC
- CYP3A4 (cytochrome P450 family 3 subfamily A member 4): DTC
- NFE2L2 (NFE2 like bZIP transcription factor 2): DTC
- USP1 (ubiquitin specific peptidase 1): DTC

Compound: HEXYLRESORCINOL
